# S-adenosyl-L-methionine binding

Organism: Danio rerio
Source: Gene Ontology annotations
Aspect: molecular function
Evidence codes: IDA direct assay; IEA electronic annotation; ISS sequence or structural similarity

Binding to S-adenosyl-L-methionine.

Genes annotated directly (2):
- pcif1 (phosphorylated CTD interacting factor 1): enables, IDA PMID:30467178
- tfb1m (transcription factor B1, mitochondrial): enables, IEA

Genes annotated directly: enables, ISS (5):
kmt5b mettl3 mettl5 prmt8b samtor

Shown not to apply (1):
- mettl14 (methyltransferase 14, N6-adenosine-methyltransferase non-catalytic subunit): enables, ISS

Identifier: GO:1904047
Parent terms: is a cation binding; is a sulfur compound binding
